Organism: Mus musculus
Source: Gene Ontology annotations
Aspect: biological process
Evidence codes: IEA electronic annotation; IEP expression pattern; IMP mutant phenotype; ISS sequence or structural similarity

Genes annotated directly (10):
- Ampd2 (adenosine monophosphate deaminase 2): acts upstream of or within, IMP PMID:25361754
- Asxl1 (ASXL transcriptional regulator 1): involved in, IMP PMID:26385183
- Iqgap1 (IQ motif containing GTPase activating protein 1): involved in, ISS
- Jag1 (jagged 1): involved in, IMP PMID:23806616
- Magi2 (membrane associated guanylate kinase, WW and PDZ domain containing 2): involved in, ISS
- Myo1e (myosin IE): involved in, IMP PMID:19005011
- Notch2 (notch 2): involved in, IEP PMID:15821257
- Nphs1 (nephrosis 1, nephrin): involved in, IEA
- Podxl (podocalyxin-like): involved in, ISS
- Wt1 (WT1 transcription factor): involved in, IEP PMID:18618131

Further genes annotated to more specific terms (2):
Lamb2 Nphs2

GO term: podocyte development
The process whose specific outcome is the progression of a glomerular visceral epithelial cell over time, from its formation to the mature structure. A glomerular visceral epithelial cell is a specialized epithelial cell that contains 'feet' that interdigitate with the 'feet' of other glomerular epithelial cells.
Identifier: GO:0072015
Synonyms: glomerular visceral epithelial cell development
Parent terms: is a glomerular epithelial cell development; part of podocyte differentiation
Child terms with annotated genes: metanephric podocyte development (2)
